# proteasome-associated autoinflammatory syndrome 1

Organism: Mus musculus
Source: Alliance of Genome Resources disease annotations
Evidence codes: IEA electronic annotation

A proteasome-associated autoinflammatory syndrome that is characterized by early childhood onset of annular erythematous plaques on the face and extremities with subsequent development of partial lipodystrophy and laboratory evidence of immune dysregulation and that has material basis in homozygous or compound heterozygous mutation in the PSMB8 gene on chromosome 6p21. Digenic forms of PRAAS1 can be caused by heterozygous mutation in the PSMB8 gene and heterozygous mutation in either the PSMA3 gene on chromosome 14q23 or in the PSMB4 on chromosome 1q21.

Associated genes (3):
- Psmb11 (proteasome (prosome, macropain) subunit, beta type, 11): implicated via orthology, IEA based on PRE2 (Sce)
- Psmb5 (proteasome (prosome, macropain) subunit, beta type 5): implicated via orthology, IEA based on PRE2 (Sce)
- Psmb8 (proteasome (prosome, macropain) subunit, beta type 8 (large multifunctional peptidase 7)): implicated via orthology, IEA based on PRE2 (Sce), PSMB8 (Hsa)

Identifier: DOID:0050553
Synonyms: ALDD; autoinflammation, lipodystrophy, and dermatosis syndrome; CANDLE; chronic atypical neutrophilic dermatosis with lipodystrophy and elevated temperature syndrome; JMP syndrome; joint contractures, muscular atrophy, microcytic anemia, and panniculitis-induced lipodystrophy
Parent terms: is a autosomal recessive disease; is a proteasome-associated autoinflammatory syndrome; is a digenic disease
